Organism: Gallus gallus
Source: Gene Ontology annotations
Aspect: molecular function
Evidence codes: IBA biological aspect of ancestor; IDA direct assay; IEA electronic annotation; ISS sequence or structural similarity

Genes annotated directly (5):
- ALDH1A2: enables, IDA PMID:9727493
- DHRS3: enables, IBA; IEA
- LOC121106449: enables, IBA; IEA
- RDH10: enables, IEA
- RDH8: enables, IBA; IEA

Genes annotated directly: enables, IBA (5):
A0A8V0ZWZ7, ADH1C, ADH6, LOC100859726, RDH16

Shown not to apply (1):
- AKR1A1 (aldo-keto reductase family 1 member A1): enables, ISS

GO term: all-trans-retinol dehydrogenase (NAD+) activity
Catalysis of the reaction: all-trans-retinol--[retinol-binding protein] + NAD+ = all-trans-retinal--[retinol-binding protein] + H+ + NADH. Recognizes the substrate both in free form and when bound to cellular-retinol-binding-protein (CRBP1), but has higher affinity for the bound form.
Identifier: GO:0004745
Parent terms: is a alcohol dehydrogenase (NAD+) activity
